# ZNF426 (zinc finger protein 426)

Organism: Homo sapiens
Source: ChEA3 tissue library, colon
Content: genes co-expressed with the factor in samples of this tissue

Co-expressed genes (300):
RPS6KA5, ZBTB8B, SAG, SLC35E3, RP11-307A17.2, ZNF793, ZNF850, ZNF26, MYLK3, ZNF383, ZBTB8A, ZNF382, CA5A, ZNF506, MTO1, TMEM192, FAM221A, WDR31, ZNF665, PGBD4, ZNF554, ZNF791, ZNF347, CFAP97D1, CCDC122,
HELB, CRX, WTIP, NANOG, SHISA9, LRRC57, TSPAN10, ZNF891, ZNF713, WDPCP, ZNF8, FAM228B, ZNF431, GABPB2, ZNF527, CTD-2521M24.4, ASB3, ZNF70, TRIM72, ATXN3, USP8, NPFFR1, SSTR2, ZNF766, HNRNPA1P54,
ZNF726, ZNF445, ADAMTSL3, SLC36A2, TMEM212, NKAP, CACNA1A, YIPF4, RNF115, AGO3, ZSCAN30, CNKSR3, AC110926.4, AS3MT, CFAP74, TTC7B, KIAA1328, TCF23, C5AR2, CLN5, INTU, SLC27A5, DNAL1, CA5B, KCNJ6,
P2RX5-TAX1BP3, KCNB1, TAF8, CYP4F8, TRIM73, C2orf81, TMEM116, AP1M1, KYNU, FTO, NEDD4, METTL21A, MLANA, ZNF562, PCDHGA6, CYP3A43, SCD5, MORN3, MCF2L2, XPNPEP3, AP4S1, KIAA2012, CHST12, RILPL1, ZNF66,
CCDC125, RP11-586D19.1, C15orf40, CTC-539A10.7, PKD1L2, GRAMD4P3, DMC1, RP11-169L17.3, HTN1, FAM227A, RP11-124D2.7, CEACAM22P, CACNG8, ACBD7, FRRS1L, TMEM45A, IRGQ, KLRD1, LRCH3, OPA3, NME7, MAB21L3, ZNF774, RHD, CYP1A2,
ZNF490, FAM153CP, AL354828.1, MTRFR, ARL10, CYB5R5, ZNF765, RIPPLY3, GEMIN6, RP11-570L14.1, FAM241A, ZNF101, SVOP, CFAP251, ASTN2, HTN3, ODF2L, TRMT9B, RILPL2, FRK, SCAI, OLA1P3, RP11-624J6.2, RP11-77H9.1, RP5-1000K24.2,
KIF6, RP4-701O16.5, ZNF788P, ADAM32, KCNG4, RP11-74M13.4, ORAI2, ZNF557, GALR1, HNRNPA1P40, FLG2, DENND2C, KIR3DX1, SEC14L6, YWHAQP5, RNFT2, MORC4, CCDC144A, PXMP4, RAD51D, MIPOL1, OR7D2, SCAND2P, EYS, CYSLTR1,
C8orf34, RBM22P2, SMAD2, RPAP2, ORC4, AC111200.2, RP11-58E21.1, NIFKP4, ZNF829, CIMIP5, ZBTB25, LAMB4, SLC26A8, PLA2G2C, DNAAF1, LYRM4, ZNF268, C12orf76, ZNF430, STK33, ZNF844, ZNF583, ZNF667, CSPG4P12, CATSPERG,
GOLGA6L22, ZNF843, CFAP92, LYRM7, STAC2, ATP6V0A2, CFAP107, TMEM78, ZNF670-ZNF695, TERB1, SFXN2, RIMS2, HINFP, SLC4A8, ADGRD2, RP11-153I24.5, CCDC90B, ZDHHC15, ZNF283, TCTN1, PCDHA4, LDHAL6CP, MPV17L, FAM221B, MAS1,
ZFP14, DNTTIP2, SLC19A4P, GPALPP1, SFT2D2, ABCA13, TOGARAM2, ZNF674, FUT8, OLAH, WHAMMP3, SLC7A14, NEGR1, ZNF677, ZNF99, HERC4, CRPPA, PRSS27, LIN28A, ZNF419, MYCBPAP, ZNF716, FBXO48, ZNF483, PLEKHD1,
CCDC30, AC017081.1, AC017081.3, AL023806.1, SRD5A1, AC005176.2, NRDE2, FGF13, METTL8, CTC-281F24.3, TRUB2, GFOD2, PRND, PCDH11Y, THAP6, RP11-231P20.2, RP11-15G8.1, KCNA7, CFAP54, TNFRSF9, FAM74A4, RP1L1, AC109486.1, LCLAT1, KPNA5,
XKR4, SV2B, AACS, BEND2, ZKSCAN3, KCNE4, ZFP82, CEP43, RP11-111M22.2, AC073065.3, EFCAB12, ICA1L, ZNF556, PLEKHA5, C2orf92, CCL16, RP11-536C10.3, TRAPPC2, PPP5D1P, CFLAR, UNC80, IGHVII-30-43, VWA5B1, PCDHA9, ATP9B
